LINC02465
Homo sapiens, Enrichr library lncHUB lncRNA Co-Expression

Set type: genes whose expression correlates most with the named gene across public RNA-seq samples
Resource: https://amp.pharm.mssm.edu/lnchub/

Genes (100):
- DMXL2 (Dmx like 2)
- ATG16L2 (autophagy related 16 like 2)
- MPO (myeloperoxidase)
- GOLGA8N (golgin A8 family member N)
- SCN9A (sodium voltage-gated channel alpha subunit 9)
- CD160 (CD160 molecule)
- PRSS57 (serine protease 57)
- SPDYE16 (speedy/RINGO cell cycle regulator family member E16)
- SPN (sialophorin)
- TAS2R50 (taste 2 receptor member 50)
- ZNF852 (zinc finger protein 852)
- ZNF518A (zinc finger protein 518A)
- MKNK1 (MAPK interacting serine/threonine kinase 1)
- ZNF808 (zinc finger protein 808)
- RC3H1 (ring finger and CCCH-type domains 1)
- ELANE (elastase, neutrophil expressed)
- GOLGA8O (golgin A8 family member O)
- GFI1 (growth factor independent 1 transcriptional repressor)
- FNDC3B (fibronectin type III domain containing 3B)
- NTNG2 (netrin G2)
- PLPPR3 (phospholipid phosphatase related 3)
- ZNF107 (zinc finger protein 107)
- RSKR (ribosomal protein S6 kinase related)
- ZNF26 (zinc finger protein 26)
- AGAP9 (ArfGAP with GTPase domain, ankyrin repeat and PH domain 9)
- HRH4 (histamine receptor H4)
- SLC22A16 (solute carrier family 22 member 16)
- TSSK4 (testis specific serine kinase 4)
- ADGRE2 (adhesion G protein-coupled receptor E2)
- STAB1 (stabilin 1)
- ANKRD28 (ankyrin repeat domain 28)
- NPIPB9 (nuclear pore complex interacting protein family member B9)
- BOLL (boule RNA binding protein)
- OR8D2 (olfactory receptor family 8 subfamily D member 2)
- ZNF66 (zinc finger protein 66)
- AGAP5 (ArfGAP with GTPase domain, ankyrin repeat and PH domain 5)
- TYW5 (tRNA-yW synthesizing protein 5)
- ASIC5 (acid sensing ion channel subunit family member 5)
- TAMM41 (TAM41 mitochondrial translocator assembly and maintenance homolog)
- MGA (MAX dimerization protein MGA)
- SPDYE1 (speedy/RINGO cell cycle regulator family member E1)
- SPAM1 (sperm adhesion molecule 1)
- TXK (TXK tyrosine kinase)
- OGT (O-linked N-acetylglucosamine (GlcNAc) transferase)
- CTSW (cathepsin W)
- GCNT7 (glucosaminyl (N-acetyl) transferase family member 7)
- OCLM
- HGF (hepatocyte growth factor)
- SPDYE2B (speedy/RINGO cell cycle regulator family member E2B)
- ANKRD61 (ankyrin repeat domain 61)
- CD200R1L (CD200 receptor 1 like)
- GJA9 (gap junction protein alpha 9)
- CR1 (complement C3b/C4b receptor 1 (Knops blood group))
- FAM186B (family with sequence similarity 186 member B)
- TAS2R46 (taste 2 receptor member 46)
- NKTR (natural killer cell triggering receptor)
- CLEC11A (C-type lectin domain containing 11A)
- PIK3R6 (phosphoinositide-3-kinase regulatory subunit 6)
- DNAH1 (dynein axonemal heavy chain 1)
- ACCS (1-aminocyclopropane-1-carboxylate synthase homolog (inactive))
- ATP8B4 (ATPase phospholipid transporting 8B4 (putative))
- RNASE3 (ribonuclease A family member 3)
- DENND10 (DENN domain containing 10)
- CCSER1 (coiled-coil serine rich protein 1)
- AZU1 (azurocidin 1)
- SLC60A2 (solute carrier family 60 member 2)
- EBLN2 (endogenous Bornavirus like nucleoprotein 2)
- ZNF91 (zinc finger protein 91)
- SYNE3 (spectrin repeat containing nuclear envelope family member 3)
- CRLF2 (cytokine receptor like factor 2)
- GOLGA8K (golgin A8 family member K)
- RNASE2 (ribonuclease A family member 2)
- SLFNL1 (schlafen like 1)
- BRAF (B-Raf proto-oncogene, serine/threonine kinase)
- ALS2 (alsin Rho guanine nucleotide exchange factor ALS2)
- CTSG (cathepsin G)
- TEC (tec protein tyrosine kinase)
- ZNF445 (zinc finger protein 445)
- GOLGA8R (golgin A8 family member R)
- SPDYE6 (speedy/RINGO cell cycle regulator family member E6)
- TAS2R19 (taste 2 receptor member 19)
- NME8 (NME/NM23 family member 8)
- CSF3R (colony stimulating factor 3 receptor)
- CLTCL1 (clathrin heavy chain like 1)
- PRG2 (proteoglycan 2, pro eosinophil major basic protein)
- RAB44 (RAB44, member RAS oncogene family)
- IQCM (IQ motif containing M)
- NPIPB8 (nuclear pore complex interacting protein family member B8)
- ARL17A (ARF like GTPase 17A)
- INO80D (INO80 complex subunit D)
- SPDYE2 (speedy/RINGO cell cycle regulator family member E2)
- SPDYE5 (speedy/RINGO cell cycle regulator family member E5)
- ZNF81 (zinc finger protein 81)
- TAS2R13 (taste 2 receptor member 13)
- CST7 (cystatin F)
- GOLGA8T (golgin A8 family member T)
- RREB1 (ras responsive element binding protein 1)
- GOLGA8Q (golgin A8 family member Q)
- LRRC37A (leucine rich repeat containing 37A)
- OR2G2 (olfactory receptor family 2 subfamily G member 2)
